# syndromic X-linked intellectual disability 5

Organism: Caenorhabditis elegans
Source: Alliance of Genome Resources disease annotations
Evidence codes: IEA electronic annotation

A syndromic X-linked intellectual disability characterized by intellectual disability and variable features including choreoathetosis, hydrocephalus, Dandy-Walker malformation, seizures, and iron or calcium deposition in the brain that has material basis in mutation in the AP1S2 gene on chromosome Xp22.

Associated genes (1):
- aps-1 (AP complex subunit sigma): implicated via orthology, IEA based on AP1S2 (Hsa), Ap1s2 (Mmu)

Identifier: DOID:0060800
Synonyms: Dandy-Walker malformation with mental retardation, basal ganglia disease, and seizures; Fried syndrome; mental retardation, X-linked 59; mental retardation, X-linked syndromic 21; mental retardation, X-linked syndromic 5; mental retardation, X-linked syndromic, Fried type
Parent terms: is a syndromic X-linked intellectual disability; is a X-linked recessive disease; is a visual epilepsy; is a Dandy-Walker syndrome; is a basal ganglia disease
